GOBP_FATTY_ACID_DERIVATIVE_METABOLIC_PROCESS
Homo sapiens, MSigDB 2026.2.Hs, GO biological process

fatty acid derivative metabolic process

Exact source: GO:1901568

Members (84):
- AACS (acetoacetyl-CoA synthetase)
- ABHD16A (abhydrolase domain containing 16A, phospholipase)
- ACACA (acetyl-CoA carboxylase alpha)
- ACAT1 (acetyl-CoA acetyltransferase 1)
- ACOT7 (acyl-CoA thioesterase 7)
- ACSBG1 (acyl-CoA synthetase bubblegum family member 1)
- ACSBG2 (acyl-CoA synthetase bubblegum family member 2)
- ACSF3 (acyl-CoA synthetase family member 3)
- ACSL1 (acyl-CoA synthetase long chain family member 1)
- ACSL3 (acyl-CoA synthetase long chain family member 3)
- ACSL4 (acyl-CoA synthetase long chain family member 4)
- ACSL5 (acyl-CoA synthetase long chain family member 5)
- ACSL6 (acyl-CoA synthetase long chain family member 6)
- ACSM2A (acyl-CoA synthetase medium chain family member 2A)
- ACSS3 (acyl-CoA synthetase short chain family member 3)
- ADHFE1 (alcohol dehydrogenase iron containing 1)
- ALDH3A2 (aldehyde dehydrogenase 3 family member A2)
- ALOX12 (arachidonate 12-lipoxygenase, 12S type)
- ALOX15 (arachidonate 15-lipoxygenase)
- ALOX15B (arachidonate 15-lipoxygenase type B)
- ALOX5 (arachidonate 5-lipoxygenase)
- AWAT1 (acyl-CoA wax alcohol acyltransferase 1)
- AWAT2 (acyl-CoA wax alcohol acyltransferase 2)
- BCKDHA (branched chain keto acid dehydrogenase E1 subunit alpha)
- BCKDHB (branched chain keto acid dehydrogenase E1 subunit beta)
- CBR4 (carbonyl reductase 4)
- CYP4A11 (cytochrome P450 family 4 subfamily A member 11)
- CYP4F12 (cytochrome P450 family 4 subfamily F member 12)
- CYP4F2 (cytochrome P450 family 4 subfamily F member 2)
- CYP4F3 (cytochrome P450 family 4 subfamily F member 3)
- DBT (dihydrolipoamide branched chain transacylase E2)
- DGAT1 (diacylglycerol O-acyltransferase 1)
- DGAT2 (diacylglycerol O-acyltransferase 2)
- DLD (dihydrolipoamide dehydrogenase)
- DPEP1 (dipeptidase 1)
- DPEP2 (dipeptidase 2)
- DPEP3 (dipeptidase 3)
- ELOVL1 (ELOVL fatty acid elongase 1)
- ELOVL2 (ELOVL fatty acid elongase 2)
- ELOVL3 (ELOVL fatty acid elongase 3)
- ELOVL4 (ELOVL fatty acid elongase 4)
- ELOVL5 (ELOVL fatty acid elongase 5)
- ELOVL6 (ELOVL fatty acid elongase 6)
- ELOVL7 (ELOVL fatty acid elongase 7)
- FAR1 (fatty acyl-CoA reductase 1)
- FAR2 (fatty acyl-CoA reductase 2)
- FASN (fatty acid synthase)
- FITM2 (fat storage inducing transmembrane protein 2)
- GCDH (glutaryl-CoA dehydrogenase)
- GGT1 (gamma-glutamyltransferase 1)
- GGT2P (gamma-glutamyltransferase 2, pseudogene)
- GGT3P (gamma-glutamyltransferase 3 pseudogene)
- GGT5 (gamma-glutamyltransferase 5)
- GGT6 (gamma-glutamyltransferase 6)
- GGT7 (gamma-glutamyltransferase 7)
- GGTA1 (glycoprotein alpha-galactosyltransferase 1 (inactive))
- GGTLC1 (gamma-glutamyltransferase light chain 1)
- GGTLC2 (gamma-glutamyltransferase light chain 2)
- GGTLC3 (gamma-glutamyltransferase light chain family member 3)
- GLYATL2 (glycine-N-acyltransferase like 2)
- HACD1 (3-hydroxyacyl-CoA dehydratase 1)
- HACD2 (3-hydroxyacyl-CoA dehydratase 2)
- HMGCL (3-hydroxy-3-methylglutaryl-CoA lyase)
- HMGCLL1 (3-hydroxy-3-methylglutaryl-CoA lyase like 1)
- HMGCS2 (3-hydroxy-3-methylglutaryl-CoA synthase 2)
- HPGD (15-hydroxyprostaglandin dehydrogenase)
- HSD17B12 (hydroxysteroid 17-beta dehydrogenase 12)
- HSD17B4 (hydroxysteroid 17-beta dehydrogenase 4)
- HTD2 (hydroxyacyl-thioester dehydratase type 2)
- LYPLA2 (lysophospholipase 2)
- MMUT (methylmalonyl-CoA mutase)
- NUDT19 (nudix hydrolase 19)
- NUDT7 (nudix hydrolase 7)
- NUDT8 (nudix hydrolase 8)
- OXCT1 (3-oxoacid CoA-transferase 1)
- OXCT2 (3-oxoacid CoA-transferase 2)
- PAM (peptidylglycine alpha-amidating monooxygenase)
- PECR (peroxisomal trans-2-enoyl-CoA reductase)
- PPT1 (palmitoyl-protein thioesterase 1)
- PPT2 (palmitoyl-protein thioesterase 2)
- PTGR1 (prostaglandin reductase 1)
- SLC27A2 (solute carrier family 27 member 2)
- TECR (trans-2,3-enoyl-CoA reductase)
- THEM5 (thioesterase superfamily member 5)
